ribosomal protein import into nucleus
Sus scrofa, Gene Ontology annotations

The directed movement of a ribosomal protein from the cytoplasm into the nucleus, across the nuclear membrane. At least some ribosomal proteins, including rpl12, uses the importin 11 pathway as a major route into the nucleus.

Identifier: GO:0006610
Synonyms: ribosomal protein import into cell nucleus; ribosomal protein transport from cytoplasm to nucleus; ribosomal protein-nucleus import
Parent terms: is a protein import into nucleus
Aspect: biological process
Evidence codes: IEA electronic annotation

Genes annotated directly (2):
- IPO5 (importin 5): involved in, IEA
- KPNB1 (karyopherin subunit beta 1): involved in, IEA
